Gene set: Endothelial cell - Uterus
Species: Homo sapiens
Database: Enrichr library HuBMAP ASCTplusB augmented 2022
Set type: marker genes of a cell type
Resource: https://hubmapconsortium.github.io/ccf-asct-reporter/

Genes (103):
A2M, ABCG2, ABI3BP, ABTB1, ACBD4, ACKR1, ACTG2, ACVRL1, ADD1, ADGRF5, ADIRF, AGAP3, ANGPTL1, ATP8B2, BASP1, C1R, CAB39L, CASKIN2, CAVIN2, CCDC85B, CCDC9, CD34, CGNL1, CLEC14A, CLEC2B,
COL6A2, CROCC, CTSK, DLG4, DPYSL3, EGFL7, EHD2, ENPP2, EPHB4, EPN2, ERG, ESAM, FBLN1, FBXW5, FKBP8, FLT1, GAK, GAS6, GATA2, GPR146, GRK2, GSN, HDAC5, HLA-DMB, HLA-DRB1,
HSPB7, HTRA1, IFFO1, IL16, IRAG1, ITPRIP, JCAD, JPH2, KANK2, KCNMB1, KCNN3, KIFC2, LAMB2, LMCD1, LTBR, MCAM, MCF2L, MFAP4, MGP, MVP, MYLK, NEURL2, NLRC5, NR1H2, PDLIM3,
PIK3IP1, PIK3R5, PODN, PPP2R5B, PTN, RHOJ, S1PR1, SCARA3, SEMA3G, SH2D3C, SMOC2, SNED1, SPEG, SPSB2, ST6GALNAC6, STAT6, STON1, SVIL, SYNPO2, TGFBR3, TIE1, TIPE3, TMEM200B, TPM2, TSPAN5,
UBA7, ZCCHC24, ZFTRAF1
